Organism: Gallus gallus
Source: Gene Ontology annotations
Aspect: biological process
Evidence codes: IBA biological aspect of ancestor; IEA electronic annotation

Genes annotated directly (2):
- PARG (poly(ADP-ribose) glycohydrolase): involved in, IEA; IBA
- RADX (RPA1 related single stranded DNA binding protein X): involved in, IBA

Genes annotated directly: involved in, IEA (12):
- ACTL6A (actin like 6A)
- ACTR8 (ARP8 actin-related protein 8 homolog)
- C11orf54 (C11orf54 homolog)
- CDK9 (cyclin dependent kinase 9)
- INO80 (INO80 complex subunit)
- INO80C (INO80 complex subunit C)
- INO80D (INO80 complex subunit D)
- NFRKB (nuclear factor related to kappaB binding protein)
- RIOX1 (ribosomal oxygenase 1)
- SETD7 (SET domain containing lysine methyltransferase 7)
- USP1 (ubiquitin specific peptidase 1)
- YY2 (YY2 transcription factor)

Further genes annotated to more specific terms (93):
- PPP4R2 (protein phosphatase 4 regulatory subunit 2)
- EP300 (E1A binding protein p300)
- NUDT16L1 (nudix hydrolase 16 like 1)
- RAD50
- FIGNL1 (fidgetin like 1)
- BABAM1 (BRISC and BRCA1 A complex member 1)
- PPP4R3A (protein phosphatase 4 regulatory subunit 3A)
- RNF168 (ring finger protein 168)
- CREBBP (CREB binding protein)
- ABRAXAS1 (abraxas 1, BRCA1 A complex subunit)
- ING3 (inhibitor of growth family member 3)
- HELB (DNA helicase B)
- BRCC3 (BRCA1/BRCA2-containing complex subunit 3)
- SETD2 (SET domain containing 2)
- NPAS2 (neuronal PAS domain protein 2)
- YEATS4 (YEATS domain containing 4)
- EPC2 (enhancer of polycomb homolog 2)
- EYA4 (EYA transcriptional coactivator and phosphatase 4)
- PIAS4 (protein inhibitor of activated STAT 4)
- DEK (DEK proto-oncogene)
- BRD8 (bromodomain containing 8)
- HELQ (helicase, POLQ-like)
- FGF10 (fibroblast growth factor 10)
- SKP2 (S-phase kinase associated protein 2)
- RNF8 (ring finger protein 8)
- EYA3 (EYA transcriptional coactivator and phosphatase 3)
- DDX11 (DEAD/H-box helicase 11)
- EP400 (E1A binding protein p400)
- WDR48 (WD repeat domain 48)
- SPIRE1 (spire type actin nucleation factor 1)
- RAD51 (RAD51 recombinase)
- AXIN2 (axin 2)
- PARP3 (poly(ADP-ribose) polymerase family member 3)
- BRCA1
- ZNF365 (zinc finger protein 365)
- TIMELESS (timeless circadian clock)
- UBQLN4 (ubiquilin 4)
- EYA1 (EYA transcriptional coactivator and phosphatase 1)
- TWIST1 (twist family bHLH transcription factor 1)
- TP53BP1 (tumor protein p53 binding protein 1)
- PARPBP (PARP1 binding protein)
- FOXM1 (forkhead box M1)
- ABL1 (ABL proto-oncogene 1, non-receptor tyrosine kinase)
- KLHL15 (kelch like protein 15)
- KMT5B (lysine methyltransferase 5B)
- HDAC10 (histone deacetylase 10)
- PLK1 (polo like kinase 1)
- ATM (ATM serine/threonine kinase)
- PARP1 (poly(ADP-ribose) polymerase 1)
- FIRRM (FIGNL1 interacting regulator of recombination and mitosis)
- EGFR (epidermal growth factor receptor)
- RNF126 (ring finger protein 126)
- RIF1 (replication timing regulatory factor 1)
- SMCHD1 (structural maintenance of chromosomes flexible hinge domain containing 1)
- ACTR2 (ARP2 actin related protein 2)
- FBXO18 (F-box protein, helicase, 18)
- HSF1 (heat shock transcription factor 1)
- MRE11
- NBN (nibrin)
- A0A8V0YFQ4
- UIMC1 (ubiquitin interaction motif containing 1)
- SIRT1 (sirtuin 1)
- RNF169 (ring finger protein 169)
- ERCC6
- CCDC117 (coiled-coil domain containing 117)
- RTEL1 (regulator of telomere elongation helicase 1)
- MGMT (O-6-methylguanine-DNA methyltransferase)
- EYA2 (EYA transcriptional coactivator and phosphatase 2)
- SLF1 (SMC5-SMC6 complex localization factor 1)
- TRIM28 (tripartite motif containing 28)
- SPIRE2 (spire-type actin nucleation factor 2)
- PPP4R3B (protein phosphatase 4 regulatory subunit 3B)
- SHLD3 (shieldin complex subunit 3)
- CHEK1 (checkpoint kinase 1)
- PCNA (proliferating cell nuclear antigen)
- A0A8V0XUV6
- VPS72 (vacuolar protein sorting 72 homolog)
- PRKDC (protein kinase, DNA-activated, catalytic polypeptide)
- SLF2 (SMC5-SMC6 complex localization factor 2)
- HDGFRP2 (hepatoma-derived growth factor-related protein 2)
- BRE (brain and reproductive organ-expressed (TNFRSF1A modulator))
- SHLD2 (shieldin complex subunit 2)
- CGAS (cyclic GMP-AMP synthase)
- FAM168A (family with sequence similarity 168 member A)
- POT1 (protection of telomeres 1)
- TERF2IP (TERF2 interacting protein)
- RAD51AP1 (RAD51 associated protein 1)
- RPA2 (replication protein A2)
- C1QBP (complement C1q binding protein)
- OTUB1 (OTU deubiquitinase, ubiquitin aldehyde binding 1)
- POLQ (DNA polymerase theta)
- MRGBP (MRG domain binding protein)
- FANCB (Fanconi anemia complementation group B)

GO term: regulation of DNA repair
Any process that modulates the frequency, rate or extent of DNA repair.
Identifier: GO:0006282
Parent terms: is a regulation of DNA metabolic process; is a regulation of cellular response to stress
Regulates: regulates DNA repair
Child terms with annotated genes: regulation of mismatch repair (2); negative regulation of DNA repair (27); positive regulation of DNA repair (66); regulation of base-excision repair (2); regulation of double-strand break repair (74); regulation of nucleotide-excision repair (2)
